# phosphatidylinositol-3-phosphate binding

Organism: Homo sapiens
Source: Gene Ontology annotations
Aspect: molecular function
Evidence codes: IBA biological aspect of ancestor; IDA direct assay; IEA electronic annotation; IMP mutant phenotype; ISS sequence or structural similarity; TAS traceable author statement

Binding to phosphatidylinositol-3-phosphate, a derivative of phosphatidylinositol in which the inositol ring is phosphorylated at the 3' position.

Genes annotated directly (39):
- ATG2A (autophagy related 2A): enables, IBA
- ATG2B (autophagy related 2B): enables, IBA
- BBS5 (Bardet-Biedl syndrome 5): enables, IDA PMID:17574030; IBA
- DAB2IP (DAB2 interacting protein): enables, IDA PMID:19948740
- DENND1A (DENN domain containing 1A): enables, ISS
- HIP1 (huntingtin interacting protein 1): enables, IDA PMID:14732715
- JPH2 (junctophilin 2): enables, IDA PMID:24001019
- KIF16B (kinesin family member 16B): enables, IDA PMID:15882625
- LANCL2 (LanC like glutathione S-transferase 2): enables, IDA PMID:16979580
- NCF4 (neutrophil cytosolic factor 4): enables, IDA PMID:11684018
- OBSCN (obscurin, cytoskeletal calmodulin and titin-interacting RhoGEF): enables, IDA PMID:28826662
- PARD3 (par-3 family cell polarity regulator): enables, ISS
- PHLDA3 (pleckstrin homology like domain family A member 3): enables, IDA PMID:19203586
- PLA2G4A (phospholipase A2 group IVA): enables, IDA PMID:12672805
- PLA2G4E (phospholipase A2 group IVE): enables, ISS
- PLCZ1 (phospholipase C zeta 1): enables, IMP PMID:28270562
- PLEKHA4 (pleckstrin homology domain containing A4): enables, IDA PMID:11001876; TAS; IBA
- PLEKHA5 (pleckstrin homology domain containing A5): enables, IBA; IEA
- PLEKHF1 (pleckstrin homology and FYVE domain containing 1): enables, IDA PMID:22115783
- RBSN (rabenosyn, RAB effector): enables, IDA PMID:35652444
- RUBCNL (rubicon like autophagy enhancer): enables, IDA PMID:28306502
- RUFY4 (RUN and FYVE domain containing 4): enables, IDA PMID:26416964; IBA
- SAP30L (SAP30 like): enables, IDA PMID:26609676
- SESTD1 (SEC14 and spectrin domain containing 1): enables, IDA PMID:20164195; IBA
- SNX12 (sorting nexin 12): enables, IBA
- SNX13 (sorting nexin 13): enables, IDA PMID:25148684
- SNX27 (sorting nexin 27): enables, IDA PMID:21300787; IEA
- SNX3 (sorting nexin 3): enables, IDA PMID:11433298; IBA
- SNX4 (sorting nexin 4): enables, IMP PMID:33468622; IBA
- TECPR1 (tectonin beta-propeller repeat containing 1): enables, IDA PMID:22342342; IBA
- WASHC2C (WASH complex subunit 2C): enables, IDA PMID:20498093
- WDR45 (WD repeat domain 45): enables, IDA PMID:31271352; IBA
- WDR45B (WD repeat domain 45B): enables, IDA PMID:28561066; IBA
- WIPI1 (WD repeat domain, phosphoinositide interacting 1): enables, IDA PMID:15020712; IDA PMID:20505359; IDA PMID:28561066; IDA PMID:31271352; 1 more
- WIPI2 (WD repeat domain, phosphoinositide interacting 2): enables, IDA PMID:20505359; IDA PMID:25578879; IDA PMID:28561066; IBA; 1 more
- ZFYVE1 (zinc finger FYVE-type containing 1): enables, IDA PMID:31293035; IBA
- ZFYVE19 (zinc finger FYVE-type containing 19): enables, IDA PMID:24814515; IBA
- ZFYVE26 (zinc finger FYVE-type containing 26): enables, IDA PMID:20208530; IEA; IBA
- ZFYVE28 (zinc finger FYVE-type containing 28): enables, IDA PMID:19460345

Genes annotated directly: enables, ISS; IEA (4):
- SH3PXD2B (SH3 and PX domains 2B)
- SNX20 (sorting nexin 20)
- SNX21 (sorting nexin family member 21)
- VPS13B (vacuolar protein sorting 13 homolog B)

Genes annotated directly: enables, IEA (4):
PLEK2, SNX19, SNX24, VPS36

Complexes and other annotated entities (2):
- ATG5-ATG12-TECPR1 complex: enables, IDA PMID:22342342
- SNX1-SNX5 sorting nexin complex: enables, IDA PMID:37322239

Identifier: GO:0032266
Synonyms: phosphatidylinositol 3-phosphate binding; PtdIns-3-P binding
Parent terms: is a phosphatidylinositol phosphate binding
